Organism: Bos taurus
Source: Gene Ontology annotations
Aspect: biological process
Evidence codes: IEA electronic annotation; ISS sequence or structural similarity

Genes annotated directly (2):
- CREB1 (cAMP responsive element binding protein 1): involved in, ISS
- CRY1 (cryptochrome circadian regulator 1): involved in, IEA

Further genes annotated to more specific terms (7):
GLP1R, GLP2R, GNAS, GCGR, PRKACA, PRKAR1A, GCG

GO term: response to glucagon
Any process that results in a change in state or activity of a cell or an organism (in terms of movement, secretion, enzyme production, gene expression, etc.) as a result of a glucagon stimulus.
Identifier: GO:0033762
Synonyms: response to glucagon stimulus
Parent terms: is a response to peptide hormone
Child terms with annotated genes: cellular response to glucagon stimulus (7)
